microRNA set: regulation of mitochondrial membrane permeability involved in programmed necrotic cell death (GO:1902445)
Species: Homo sapiens
Database: miEAA, GO Annotations indirect mature

microRNAs (34):
- hsa-miR-124-3p
- hsa-miR-126-5p
- hsa-miR-128-3p
- hsa-miR-16-2-3p
- hsa-miR-16-5p
- hsa-miR-193a-3p
- hsa-miR-193b-3p
- hsa-miR-195-3p
- hsa-miR-21-5p
- hsa-miR-216a-3p
- hsa-miR-27a-3p
- hsa-miR-27b-3p
- hsa-miR-3156-5p
- hsa-miR-32-3p
- hsa-miR-320a-3p
- hsa-miR-338-5p
- hsa-miR-3681-3p
- hsa-miR-4438
- hsa-miR-4476
- hsa-miR-4477a
- hsa-miR-4678
- hsa-miR-4695-3p
- hsa-miR-4733-5p
- hsa-miR-4781-5p
- hsa-miR-4795-3p
- hsa-miR-5007-5p
- hsa-miR-513a-5p
- hsa-miR-615-3p
- hsa-miR-625-5p
- hsa-miR-665
- hsa-miR-6787-3p
- hsa-miR-6876-5p
- hsa-miR-7-5p
- hsa-miR-766-5p
